mast cell cytokine production (GO:0032762)
Mus musculus, miEAA, GO Annotations indirect mature

microRNAs (17):
mmu-miR-712-5p, mmu-miR-141-3p, mmu-miR-34a-5p, mmu-miR-292a-5p, mmu-miR-9-5p, mmu-miR-205-5p, mmu-miR-200a-3p, mmu-miR-34c-5p, mmu-miR-3084-3p, mmu-miR-34b-5p, mmu-miR-297a-5p, mmu-miR-26a-5p, mmu-miR-741-3p, mmu-miR-290a-5p, mmu-miR-19b-3p, mmu-miR-127-3p, mmu-miR-3087-3p
